Subcutaneous hemorrhage
Homo sapiens, Enrichr library DisGeNET

Set type: genes associated with a disease
Resource: https://www.disgenet.org

Genes (10):
COL1A2, KRT14, KRT5, PDGFB, PDGFRB, PLOD1, PTEN, SLC20A2, SLC35A1, XPR1
